Gene list: ovarian failure
Species: Homo sapiens
Database: Enrichr library OMIM Expanded
Set type: genes associated with a disease
Resource: http://www.omim.org/downloads

Genes (84):
ADCY1, ADCY2, ADCY5, ADORA2A, ADRB2, AHR, AIP, AKAP13, APC, ARHGEF4, ARNT, AXIN2, BUB1, CAV1, CAV3, CCND1, CDK1, CDX2, CEBPA, CGA, CREB1, CREBBP, CRHR1, CSNK2A1, CSNK2A2,
CTBP1, CTNNB1, CXCR2, DIAPH2, DRD1, DRD2, EGFR, EP300, FIGLA, FMR1, FOS, FOXL2, FUS, GIPC1, GNAI2, GNAQ, GNAS, GTF2B, HDAC2, HMGA2, HNF1A, HNF1B, HNF4A, HSP90AA1, IGF1R,
IQGAP1, JAK1, JAK2, KPNA2, LHB, LHCGR, MEN1, NCOR2, NFKB1, NHERF1, NOBOX, NR2F1, OPRD1, PIK3R1, PLAG1, POF1B, POU2F1, PPARA, PPP2CA, PRKACA, PTGIR, PTK2, PTPN13, PTPRK, PTPRU,
RELA, RGS18, SMAD1, STAT3, TFAP2A, THRA, TSHB, TSHR, VIPR1
